increased frequency of paradoxical sleep
Mus musculus, Mouse Genome Informatics, Mammalian Phenotype annotations of single-gene genotypes

increased incidence or duration of the sleep stage in which dreams occur and the body undergoes marked changes including rapid eye movement, loss of reflexes, and increased pulse rate and brain activity

Identifier: MP:0012287
Synonyms: increased frequency of rapid eye movement sleep; increased frequency of REM sleep
Parent terms: is a abnormal frequency of paradoxical sleep

Genes whose perturbation gives this phenotype (5):
- Hcrt (hypocretin): Hcrt<tm1Ywa>/Hcrt<tm1Ywa> PMID:12797957
- P2rx7 (purinergic receptor P2X, ligand-gated ion channel, 7): P2rx7<tm1.1(P2RX7)Jde>/P2rx7<tm2.1(P2RX7*)Jde> PMID:29079688
- Mbnl2 (muscleblind like splicing factor 2): Mbnl2<tm1.1Sws>/Mbnl2<tm1.1Sws> PMID:22884328
- Adcy3 (adenylate cyclase 3): Adcy3<tm1Drs>/Adcy3<tm1Drs> PMID:26868444
- Tfap2b (transcription factor AP-2 beta): Tfap2b<em2Sleep>/Tfap2b<+> PMID:32878901
